Organism: Homo sapiens
Source: miEAA, miRBase Seed family mature

microRNAs (1):
- hsa-miR-3135a

microRNA set: GCCUAGG
